SARS-CoV Infections
Homo sapiens, Harmonizome dataset Reactome Pathways 2024

Link: https://reactome.org/PathwayBrowser/#/R-HSA-9679506
Set type: pathway
Association: protein-pathway associations from curated pathways
Measurement: association by literature curation

Genes (418):
SMN1 KDM1A TRIM4 BECN1 RPS17 AKT3 HLA-A IFNAR1 ST6GALNAC3 AKT2 CTSL CSNK1A1 SRPK1 TLR2 RPS28 GATAD2B RPS21 FXYD2 HNRNPA1 ARID4A SIGMAR1 STAT2 IGH CHD3 ST3GAL2
SOS1 SAP30L GSK3B MAGT1 GOLGA7 CHMP3 PKLR RPS27L TRAF6 TKFC VHL STAT1 VPS18 ZDHHC3 ST3GAL1 RPS29 PARP10 GEMIN6 VPS16 TMPRSS2 PPIH SAR1B NUP35 FURIN ISCU
NUP133 BRMS1 NDC1 POM121C KPNA2 SMAD3 DDX20 SEC24B CHMP4C HLA-E ATP1B3 RANBP2 PPIA CAV1 RIPK2 ANO2 MOGS CHMP4B RIPK3 GANAB RPS18 RPS8 HLA-B PDCD1 ST3GAL4
SAP18 CHMP4A ZDHHC2 IL17F YWHAH COMT IFNA17 NRP1 NUP62 IGL ANO1 HLA-G GPC6 RPS14 SDC2 SMAD4 RCAN3 SRPK2 SNRPF IFNA4 PHF21A HLA-C TRIM25 NUP155 CUL3
RB1 ISG15 IL6R IKBKG SNRPD2 RPS3 NUP37 YWHAE PYCARD VPS39 ZDHHC9 ARID4B JAK3 AP2A2 MBD3 FXYD6 GEMIN8 ROCK2 IFIH1 ATP1A1 TLR8 EEF1A1 UBE2N IMPDH1 IFNA10
TUFM IFNA5 IFNAR2 AGRN CREBBP HFE IL1R1 HDAC1 SNRPB VPS41 BRD4 RCOR1 DDOST RPS13 NUP42 NUP205 ANO7 NUP107 NUP188 ANO8 DAD1 NR3C1 FXYD1 DDX5 GALNT1
UBE2I CHMP2A SUMO1 CD79B BST2 NPM1 HMG20B MGAT1 TPR ZCRB1 NLRP12 PLCG2 VPS45 TUSC3 NFE2L2 JAK2 JAK1 NUP50 IRF7 RPS26 ANO9 ST6GAL1 GPC3 SDC4 UBB
ANO5 RBX1 TJP1 HDAC2 CRBN MGAT4B FKBP1A MAVS STING1 NUP160 FNTA GPC1 AKT1 CANX IKBKE KEAP1 ATP1B2 RNF135 RBBP7 IFNA21 RPS5 IFNA7 RPS4Y2 CHD4 RPS11
NUP210 RPS7 PIK3C3 ATG14 RPS27A EDEM2 SAP30 NPIPB3 GEMIN2 KPNB1 RPS25 ST3GAL3 ANO3 SEC23A STT3A CRB3 PSMC6 ZDHHC20 ATP1A2 RPS20 PATJ PTPN11 PARP14 ATP1A3 IRAK2
RBBP4 IL17RC UBE2V1 CHMP6 SEC24D IL17RA IRAK1 PALS1 SP1 IFNGR2 PPIB MAN1B1 PRMT1 ST6GALNAC2 AAAS NUP43 EP300 REST SNRPD3 FXYD4 SFN IGLL5 PARP16 NUP58 CHMP2B
NUP93 IFNA1 YWHAZ RPN2 MTA1 TRAF3 NUP98 GSK3A IFNA8 MAN2A1 PIK3R4 VAV1 MAP3K7 VPS33B CD79A NFKBIA MGAT4C CHMP7 SEC24C GEMIN5 PARP4 SNRPE IFNGR1 ANO4 UVRAG
TAB3 RELA RPS9 CASP1 TAB2 RPS10 YWHAQ GPC2 AP2S1 ZDHHC11 FXYD7 MASP1 IFNA14 AP2M1 VCP RPS4Y1 ACE2 TLR9 RAE1 PDPK1 LOC102723407 CHUK HSP90AB1 ST6GALNAC4 RPS15A
ANO6 MBL2 RPS12 RPS19 G3BP2 SYK VPS11 NOD1 LARP1 TAB1 VEGFA B2M IMPDH2 RPS4X HSPG2 NUP214 TLR7 NUP54 IL17A IFNB1 PTGES3 CNBP HLA-F RPS3A SERPINE1
SEH1L SNRPD1 GJA1 PARP6 SUDS3 GRB2 MTA2 SDC1 POM121 TLR1 NOD2 ANO10 PARP8 ZBP1 TUBB FAU NFKB1 SFTPD TOMM70 ATP1A4 MTA3 NUP88 IKBKB NCK1 ITCH
NLRP3 BCL2L1 UBA52 ATP1B1 ITGB1 YWHAB ZDHHC8 ITGA4 MAP1LC3B NMI HAVCR1 RIGI RPSA FKBP4 IFNA16 GPC4 PCBP2 PPIG NUP153 FXYD3 HSP90AA1 SH3KBP1 RPS15 RPS16 IFNA6
FUT8 G3BP1 ROCK1 TBK1 RPN1 RUNX1 BLNK MASP2 RPS27 S1PR1 CYSLTR1 IFNA2 FNTB PARP9 RPS2 GEMIN7 MGAT2 AP2B1 RPS24 SDC3 SIKE1 NUP85 VPS33A GATAD2A SEC13
UBC ZDHHC5 AP2A1 PRKCSH IRF3 RIPK1 TYK2 YWHAG GEMIN4 PTPN6 MGAT4A RPS6 GPC5 BTK SEC24A SNRPG MGAT5 RPS23
